GO0031514 motile cilium
Homo sapiens, miEAA, miRWalk GO mature

microRNAs (13):
hsa-miR-128-3p, hsa-miR-1301-3p, hsa-miR-148b-3p, hsa-miR-149-5p, hsa-miR-17-5p, hsa-miR-181a-5p, hsa-miR-192-5p, hsa-miR-215-5p, hsa-miR-221-3p, hsa-miR-222-3p, hsa-miR-32-5p, hsa-miR-335-5p, hsa-miR-92a-3p
